Therapeutic Target Database, clinical trial target

Drugs by highest clinical status
Phase 3: BIIB111
Phase 1/2: SPK-7001
Phase 1: 4D-110

Function: Substrate-binding subunit of the Rab geranylgeranyltransferase (GGTase) complex. Binds unprenylated Rab proteins and presents the substrate peptide to the catalytic component B composed of RABGGTA and RABGGTB, and remains bound to it after the geranylgeranyl transfer reaction. The component A is thought to be regenerated by transferring its prenylated Rab back to the donor membrane. Besides, a pre-formed complex consisting of CHM and the Rab GGTase dimer (RGGT or component B) can bind to and prenylate Rab proteins; this alternative pathway is proposed to be the predominant pathway for Rab protein geranylgeranylation.
Synonyms: Choroideremia protein; Rab escort protein 1; REP-1; TCD protein
Gene: CHM
Target: Rab proteins geranylgeranyltransferase component A 1 (CHM)
